Gene set: REG1A
Species: Homo sapiens
Database: Harmonizome dataset Pathway Commons Protein-Protein Interactions
Description: regenerating islet-derived 1 alpha. This gene is a type I subclass member of the Reg gene family. The Reg gene family is a multigene family grouped into four subclasses, types I, II, III and IV, based on the primary structures of the encoded proteins. This gene encodes a protein that is secreted by the exocrine pancreas. It is associated with islet cell regeneration and diabetogenesis and may be involved in pancreatic lithogenesis. Reg family members REG1B, REGL, PAP and this gene are tandemly clustered on chromosome 2p12 and may have arisen from the same ancestral gene by gene duplication. [provided by RefSeq, Jul 2008] (NCBI Entrez Gene Database, 5967)
Link: http://www.ncbi.nlm.nih.gov/gene/5967
Set type: interacting protein
Association: protein-protein associations from low-throughput or high-throughput protein-protein interaction data
Measurement: association by data aggregation

Genes (4):
REG3A APP COP1 HNF4A
